Cell type: Immature B cell, Blood
Species: Homo sapiens
Database: CellMarker 2.0
Cell Ontology: CL:0000816
Papers: Dissection of the Pre-Germinal Center B-Cell Maturation Pathway in Common Variable Immunodeficiency Based on Standardized Flow Cytometric EuroFlow Tools. Frontiers in immunology 2021 (PMID 33679693) | B-Cell Immunophenotyping to Predict Vaccination Outcome in the Immunocompromised - A Systematic Review. Frontiers in immunology 2021 (PMID 34557188) | High Interferon Signature Leads to Increased STAT1/3/5 Phosphorylation in PBMCs From SLE Patients by Single Cell Mass Cytometry. Frontiers in immunology 2022 (PMID 35185925)
Tissue: Blood
Condition: normal

Marker genes (6):
- CD19 (CD19 molecule): experiment (PMID 34557188, 35185925)
- CD24 (CD24 molecule): experiment (PMID 33679693, 34557188)
- CD38 (CD38 molecule): experiment (PMID 33679693, 34557188)
- CD40LG (CD40 ligand): experiment (PMID 34557188)
- CD5 (CD5 molecule): experiment (PMID 33679693)
- IgD: experiment (PMID 34557188, 35185925)
